Organism: Homo sapiens
Source: Rat Genome Database disease ontology annotations
Evidence codes: IAGP association of genotype and phenotype

Genes annotated directly (1):
- VLDLR (very low density lipoprotein receptor): IAGP from ClinVar; IAGP from OMIM; IAGP from ClinVar PMID:16199547; 6 more

Disease: cerebellar ataxia, impaired intellectual development, and dysequilibrium syndrome 1
A cerebellar ataxia, impaired intellectual development, and dysequilibrium syndrome that has material basis in homozygous or compound heterozygous mutation in the VLDLR gene, which encodes the very low density lipoprotein receptor, on chromosome 9p24.2.
Identifier: DOID:0070556
Synonyms: CAMRQ1; CAMRQ syndrome 1; cerebellar ataxia and mental retardation with or without quadrupedal locomotion 1; CEREBELLAR ATAXIA, INTELLECTUAL DISABILITY, AND DYSEQUILIBRIUM SYNDROME 1; cerebellar ataxia, mental retardation, and disequilibrium syndrome 1; cerebellar ataxia, mental retardation, and dysequilibrium syndrome 1
Parent terms: is a cerebellar ataxia, impaired intellectual development, and dysequilibrium syndrome
